Gene list: TG(18:1(11Z)/20:0/20:3n6)
Species: Homo sapiens
Database: Harmonizome dataset HMDB Metabolites of Enzymes
Link: http://www.hmdb.ca/metabolites/HMDB49165
Set type: metabolite
Association: protein-metabolite associations by manual literature curation
Measurement: association by literature curation

Genes (34):
- APOA1 (apolipoprotein A1)
- APOA4 (apolipoprotein A4)
- APOA5 (apolipoprotein A5)
- APOB (apolipoprotein B)
- APOC3 (apolipoprotein C3)
- APOE (apolipoprotein E)
- CD36 (CD36 molecule (CD36 blood group))
- CEL (carboxyl ester lipase)
- CES1 (carboxylesterase 1)
- CETP (cholesteryl ester transfer protein)
- CPT1A (carnitine palmitoyltransferase 1A)
- CPT1B (carnitine palmitoyltransferase 1B)
- CPT2 (carnitine palmitoyltransferase 2)
- DGAT1 (diacylglycerol O-acyltransferase 1)
- DGAT2 (diacylglycerol O-acyltransferase 2)
- LIPA (lipase A, lysosomal acid type)
- LIPC (lipase C, hepatic type)
- LIPE (lipase E, hormone sensitive type)
- LIPF (lipase F, gastric type)
- LIPG (lipase G, endothelial type)
- LPL (lipoprotein lipase)
- MGLL (monoglyceride lipase)
- MOGAT1 (monoacylglycerol O-acyltransferase 1)
- MOGAT2 (monoacylglycerol O-acyltransferase 2)
- MOGAT3 (monoacylglycerol O-acyltransferase 3)
- MTTP (microsomal triglyceride transfer protein)
- P4HB (prolyl 4-hydroxylase subunit beta)
- PLB1 (phospholipase B1)
- PNLIP (pancreatic lipase)
- PNLIPRP1 (pancreatic lipase related protein 1)
- PNLIPRP2 (pancreatic lipase related protein 2 (gene/pseudogene))
- PNPLA3 (patatin like domain 3, 1-acylglycerol-3-phosphate O-acyltransferase)
- PNPLA4 (patatin like domain 4, phospholipase and triacylglycerol lipase)
- SLC27A1 (solute carrier family 27 member 1)
